C5 (Homo sapiens): relations recorded in MSigDB transcription factor motif sets

C5 has its expression controlled by CRX; FOXA1; HNF1A; PAX4; POU3F2; POU6F1; VSX1; YY1.